fibrosisrelated
Homo sapiens, Harmonizome dataset GeneRIF Biological Term Annotations

Set type: biological term
Association: gene-biological term associations from literature-supported statements describing functions of genes
Measurement: association by literature curation

Genes (7):
ARRB2, CCN2, CREB1, IL33, MIR21, SPP1, TGFB1
